# pseudouridine synthase activity

Organism: Schizosaccharomyces pombe
Source: Gene Ontology annotations
Aspect: molecular function
Evidence codes: IBA biological aspect of ancestor; IDA direct assay; IEA electronic annotation; ISS sequence or structural similarity; NAS non-traceable author statement

Catalysis of the reaction: a uridine in RNA = a pseudouridine in RNA. Conversion of uridine in an RNA molecule to pseudouridine by rotation of the C1'-N-1 glycosidic bond of uridine in RNA to a C1'-C5.

Genes annotated directly (8):
- pus2 (tRNA pseudouridine synthase Pus2): enables, IEA
- pus1 (tRNA/U2 snRNA pseudouridine synthase Lsp1): enables, IDA PMID:11095668; IEA
- pus9 (tRNA pseudouridylate synthase): enables, IEA; ISS; IBA
- pus3 (tRNA pseudouridine synthase): enables, IEA
- deg1 (tRNA-pseudouridine synthase): enables, IEA
- pus4 (tRNA pseudouridine synthase): enables, IEA; IBA
- cbf5 (pseudouridylate synthase Cbf5): enables, IEA; IBA
- pus7 (pseudouridine synthase): enables, IEA; IBA

Complexes and other annotated entities (1):
- Box H/ACA ribonucleoprotein complex: enables, NAS PMID:10502409

Identifier: GO:0009982
Parent terms: is a intramolecular transferase activity
Child terms with annotated genes: tRNA pseudouridine synthase activity (7); snRNA pseudouridine synthase activity (3); rRNA pseudouridine synthase activity (2)
